whole body (part 1 of 4)
Homo sapiens, TISSUES (Jensen lab), knowledge channel; confidence from 1 to 5

The main part of an animal body especially as distinguished from limbs and head.

Identifier: BTO:0001489
Parent terms: is a animal
Child terms with annotated genes: cardiovascular system (901); embryonic structure (3928); sense organ (1685); respiratory system (2718); head (9328); connective tissue (853); gland (9946); hematopoietic system (3463); integument (2664); nervous system (8559); muscular system (1422); skeletal system (1530); viscus (7731); limb (1); trunk (990); urogenital system (9100); immune system (1743); pluripotent stem cell (60)
Aspect: BrendaTissueOBO

Genes annotated directly: confidence 4, UniProtKB-RC (15955):
61E3.4.4-001, A1A525_HUMAN, A1BG, A1CF, A2ABN6_HUMAN, A2M, A2ML1, A4GALT, A4GNT, A8K0M9_HUMAN, A8K613_HUMAN, A8K854_HUMAN, A8K9N1_HUMAN, A8MZD0_HUMAN, AAAS, AACS, AADAC, AADACL2, AADACL3, AADAT, AAGAB, AAK1, AAMDC, AAMP, AANAT,
AARS1, AARS2, AARSD1, AASDH, AASDHPPT, AASS, AATF, ABAT, ABCA1, ABCA10, ABCA12, ABCA13, ABCA2, ABCA3, ABCA4, ABCA5, ABCA6, ABCA7, ABCA8, ABCA9, ABCB1, ABCB10, ABCB11, ABCB4, ABCB5,
ABCB6, ABCB7, ABCB8, ABCB9, ABCC1, ABCC10, ABCC11, ABCC12, ABCC2, ABCC3, ABCC4, ABCC5, ABCC6, ABCC8, ABCD1, ABCD2, ABCD3, ABCD4, ABCE1, ABCF2, ABCF3, ABCG1, ABCG2, ABCG4, ABCG5,
ABCG8, ABHD1, ABHD10, ABHD12, ABHD12B, ABHD13, ABHD14A, ABHD14B, ABHD15, ABHD17A, ABHD17B, ABHD17C, ABHD18, ABHD2, ABHD3, ABHD4, ABHD5, ABHD6, ABHD8, ABI1, ABI2, ABI3, ABI3BP, ABITRAM, ABL1,
ABL2, ABLIM1, ABLIM2, ABLIM3, ABR, ABRA, ABRAXAS1, ABRAXAS2, ABT1, ABTB2, ABTB3, ACAA1, ACAA2, ACACA, ACACB, ACAD10, ACAD11, ACAD8, ACAD9, ACADL, ACADM, ACADS, ACADSB, ACADVL, ACAN,
ACAP1, ACAP2, ACAP3, ACAT1, ACAT2, ACBD3, ACBD4, ACBD5, ACBD6, ACBD7, ACD, ACE, ACE2, ACER2, ACER3, ACES_HUMAN, ACIN1, ACKR1, ACKR2, ACKR3, ACKR5, ACLY, ACMSD, ACO1, ACO2,
ACOT11, ACOT12, ACOT13, ACOT2, ACOT4, ACOT7, ACOT8, ACOT9, ACOX1, ACOX2, ACOX3, ACOXL, ACP1, ACP2, ACP3, ACP4, ACP5, ACP6, ACP7, ACR, ACRV1, ACSBG1, ACSBG2, ACSF2, ACSF3,
ACSL1, ACSL3, ACSL4, ACSL5, ACSL6, ACSM1, ACSM2A, ACSM2B, ACSM3, ACSM5, ACSM6, ACSS1, ACSS2, ACSS3, ACTA1, ACTA2, ACTB, ACTC1, ACTG1, ACTG2, ACTL6A, ACTL6B, ACTL7A, ACTL7B, ACTL8,
ACTL9, ACTN1, ACTN2, ACTN4, ACTR10, ACTR1A, ACTR1B, ACTR2, ACTR3, ACTR3B, ACTR3C, ACTR5, ACTR6, ACTR8, ACTRT1, ACTRT2, ACTRT3, ACVR1, ACVR1B, ACVR2A, ACVR2B, ACVRL1, ACY1, ACY3, ACYP1,
ACYP2, ADA, ADA2, ADAD1, ADAD2, ADAM10, ADAM11, ADAM12, ADAM15, ADAM17, ADAM18, ADAM19, ADAM2, ADAM20, ADAM21, ADAM22, ADAM23, ADAM28, ADAM29, ADAM30, ADAM32, ADAM33, ADAM7, ADAM8, ADAM9,
ADAMDEC1, ADAMTS1, ADAMTS12, ADAMTS13, ADAMTS14, ADAMTS16, ADAMTS17, ADAMTS18, ADAMTS2, ADAMTS20, ADAMTS3, ADAMTS4, ADAMTS5, ADAMTS6, ADAMTS7, ADAMTS8, ADAMTS9, ADAMTSL1, ADAMTSL2, ADAMTSL3, ADAMTSL4, ADAMTSL5, ADAP1, ADAP2, ADAR,
ADARB1, ADARB2, ADAT1, ADAT2, ADAT3, ADCK1, ADCK2, ADCK5, ADCY1, ADCY10, ADCY2, ADCY3, ADCY4, ADCY5, ADCY6, ADCY7, ADCY8, ADCY9, ADCYAP1, ADCYAP1R1, ADD1, ADD2, ADD3, ADGB, ADGRA1,
ADGRA2, ADGRA3, ADGRB1, ADGRB2, ADGRB3, ADGRD1, ADGRE1, ADGRE5, ADGRF1, ADGRF2P, ADGRF3, ADGRF4, ADGRF5, ADGRG1, ADGRG2, ADGRG3, ADGRG4, ADGRG5, ADGRG6, ADGRG7, ADGRL1, ADGRL2, ADGRL3, ADGRL4, ADGRV1,
ADH1A, ADH1B, ADH4, ADH5, ADH6, ADH7, ADHFE1, ADI1, ADIPOQ, ADIPOR1, ADIPOR2, ADIRF, ADK, ADM, ADM2, ADNP, ADNP2, ADO, ADORA1, ADORA2A, ADORA2B, ADORA3, ADPGK, ADPRH, ADPRHL1,
ADPRM, ADPRS, ADRA1A, ADRA1B, ADRA1D, ADRA2A, ADRA2C, ADRB1, ADRB2, ADRB3, ADRM1, ADSL, ADSS1, ADSS2, ADTRP, AEBP1, AEBP2, AEN, AFAP1, AFAP1L1, AFAP1L2, AFDN, AFF1, AFF2, AFF3,
AFF4, AFG1L, AFG2A, AFG2B, AFG3L2, AFM, AFMID, AFP, AFTPH, AGA, AGAP1, AGAP2, AGAP3, AGAP5, AGBL1, AGBL2, AGBL3, AGBL4, AGBL5, AGER, AGFG1, AGFG2, AGGF1, AGK, AGL,
AGMAT, AGMO, AGO1, AGO2, AGO3, AGO4, AGPAT2, AGPAT3, AGPAT4, AGPAT5, AGPS, AGR2, AGR3, AGRN, AGRP, AGT, AGTPBP1, AGTR1, AGTR2, AGTRAP, AGXT, AGXT2, AHCTF1, AHCY, AHCYL1,
AHCYL2, AHDC1, AHI1, AHNAK, AHNAK2, AHR, AHRR, AHSA1, AHSA2P, AHSG, AHSP, AIDA, AIF1, AIF1L, AIFM1, AIFM2, AIFM3, AIG1, AIM2, AIMP1, AIMP2, AIP, AIPL1, AIRE, AJAP1,
AJUBA, AK1, AK2, AK3, AK4, AK5, AK7, AK8, AK9, AKAIN1, AKAP1, AKAP10, AKAP11, AKAP12, AKAP13, AKAP14, AKAP17A, AKAP19, AKAP3, AKAP4, AKAP5, AKAP6, AKAP7, AKAP8, AKAP8L,
AKAP9, AKIP1, AKIRIN1, AKIRIN2, AKNA, AKNAD1, AKR1A1, AKR1B1, AKR1B10, AKR1B15, AKR1D1, AKR1E2, AKR7A2, AKR7A3, AKT1, AKT1S1, AKT2, AKT3, AKTIP, AL117481, ALAD, ALAS1, ALAS2, ALB, ALCAM,
ALDH16A1, ALDH18A1, ALDH1A1, ALDH1A2, ALDH1A3, ALDH1B1, ALDH1L1, ALDH1L2, ALDH2, ALDH3A1, ALDH3A2, ALDH3B2, ALDH4A1, ALDH5A1, ALDH6A1, ALDH7A1, ALDH8A1, ALDH9A1, ALDOA, ALDOB, ALDOC, ALG1, ALG10, ALG11, ALG12,
ALG13, ALG14, ALG1L1P, ALG2, ALG3, ALG5, ALG6, ALG8, ALG9, ALK, ALKBH1, ALKBH2, ALKBH3, ALKBH4, ALKBH5, ALKBH6, ALKBH7, ALKBH8, ALLC, ALMS1, ALOX12, ALOX12B, ALOX15, ALOX15B, ALOX5,
ALOX5AP, ALOXE3, ALPG, ALPK1, ALPK2, ALPK3, ALPL, ALPP, ALS2, ALS2CL, ALX1, ALX3, ALX4, ALYREF, AMACR, AMBN, AMBP, AMBRA1, AMD1, AMDHD1, AMDHD2, AMELX, AMELY, AMER1, AMER2,
AMER3, AMFR, AMH, AMHR2, AMIGO1, AMIGO2, AMOT, AMOTL1, AMOTL2, AMPD1, AMPD2, AMPD3, AMPH, AMPQ_HUMAN, AMT, AMY1A, AMY1B, AMY1C, AMY2A, AMY2B, AMZ1, AMZ2, ANAPC1, ANAPC10, ANAPC11,
ANAPC13, ANAPC15, ANAPC16, ANAPC2, ANAPC4, ANAPC5, ANAPC7, ANG, ANGEL1, ANGPT1, ANGPT2, ANGPT4, ANGPTL1, ANGPTL2, ANGPTL3, ANGPTL4, ANGPTL5, ANGPTL6, ANGPTL7, ANHX, ANK1, ANK2, ANK3, ANKAR, ANKDD1A,
ANKEF1, ANKFY1, ANKH, ANKHD1, ANKIB1, ANKLE2, ANKMY1, ANKMY2, ANKRA2, ANKRD1, ANKRD10, ANKRD11, ANKRD12, ANKRD13A, ANKRD13B, ANKRD13C, ANKRD13D, ANKRD17, ANKRD2, ANKRD20A1, ANKRD23, ANKRD24, ANKRD26, ANKRD27, ANKRD28,
ANKRD33, ANKRD34A, ANKRD34B, ANKRD36C, ANKRD37, ANKRD46, ANKRD49, ANKRD50, ANKRD54, ANKRD6, ANKRD7, ANKRD9, ANKS1A, ANKS1B, ANKS4B, ANKS6, ANKZF1, ANLN, ANO1, ANO10, ANO2, ANO3, ANO4, ANO5, ANO6,
ANO8, ANO9, ANOS1, ANP32A, ANP32B, ANP32E, ANPEP, ANTKMT, ANTXR1, ANTXR2, ANXA1, ANXA10, ANXA11, ANXA13, ANXA2, ANXA3, ANXA4, ANXA5, ANXA6, ANXA7, ANXA8L1, ANXA9, AOAH, AOC1, AOC2,
AOC3, AOPEP, AOX1, AP1AR, AP1B1, AP1G1, AP1G2, AP1M1, AP1M2, AP1S1, AP1S2, AP1S3, AP2A1, AP2A2, AP2B1, AP2M1, AP2S1, AP3B1, AP3B2, AP3D1, AP3M1, AP3M2, AP3S1, AP3S2, AP4B1,
AP4E1, AP4M1, AP4S1, AP5B1, AP5M1, AP5S1, AP5Z1, APAF1, APBA2, APBA3, APBB1, APBB1IP, APBB2, APBB3, APC, APC2, APCDD1, APCDD1L, APCS, APEH, APEX1, APEX2, APH1B, API5, APIP,
APLF, APLN, APLNR, APLP1, APLP2, APMAP, APOA1, APOA2, APOA4, APOA5, APOB, APOBEC1, APOBEC2, APOBEC3A, APOBEC3B, APOBEC3C, APOBEC3D, APOBEC3F, APOBEC3G, APOBEC3H, APOBEC4, APOBR, APOC1, APOC2, APOC3,
APOC4, APOD, APOE, APOF, APOH, APOL1, APOL2, APOL3, APOL4, APOL5, APOL6, APOLD1, APOO, APOOL, APP, APPBP2, APPL1, APPL2, APRG1, APRT, APTX, AQP1, AQP10, AQP11, AQP12A,
AQP2, AQP3, AQP4, AQP5, AQP6, AQP7, AQP8, AQP9, AQR, AR, ARAF, ARAP1, ARAP2, ARAP3, ARB2A, ARCN1, AREG, AREL1, ARF1, ARF3, ARF4, ARF5, ARF6, ARFGAP1, ARFGAP2,
ARFGAP3, ARFGEF1, ARFGEF2, ARFGEF3, ARFIP1, ARFIP2, ARFRP1, ARG1, ARG2, ARGLU1, ARHGAP1, ARHGAP10, ARHGAP11A, ARHGAP11B, ARHGAP12, ARHGAP15, ARHGAP17, ARHGAP18, ARHGAP19, ARHGAP20, ARHGAP21, ARHGAP22, ARHGAP23, ARHGAP24, ARHGAP25,
ARHGAP26, ARHGAP27, ARHGAP28, ARHGAP29, ARHGAP30, ARHGAP31, ARHGAP32, ARHGAP33, ARHGAP35, ARHGAP36, ARHGAP39, ARHGAP4, ARHGAP42, ARHGAP44, ARHGAP45, ARHGAP5, ARHGAP6, ARHGAP8, ARHGAP9, ARHGDIA, ARHGDIB, ARHGDIG, ARHGEF1, ARHGEF10, ARHGEF10L,
ARHGEF11, ARHGEF12, ARHGEF15, ARHGEF16, ARHGEF17, ARHGEF18, ARHGEF19, ARHGEF2, ARHGEF25, ARHGEF26, ARHGEF28, ARHGEF3, ARHGEF33, ARHGEF37, ARHGEF38, ARHGEF39, ARHGEF4, ARHGEF40, ARHGEF5, ARHGEF6, ARHGEF7, ARHGEF9, ARID1A, ARID1B, ARID2,
ARID3A, ARID3B, ARID4A, ARID4B, ARID5B, ARIH1, ARIH2, ARIH2OS, ARK2C, ARL1, ARL10, ARL11, ARL13A, ARL13B, ARL14, ARL14EP, ARL15, ARL16, ARL17A, ARL17B, ARL2, ARL2BP, ARL3, ARL4A, ARL4C,
ARL4D, ARL5A, ARL5B, ARL6, ARL6IP1, ARL6IP4, ARL6IP5, ARL6IP6, ARL8A, ARL8B, ARLN, ARMC1, ARMC10, ARMC12, ARMC3, ARMC5, ARMC6, ARMC7, ARMC9, ARMCX1, ARMCX2, ARMCX3, ARMCX4, ARMCX6, ARMH4,
ARMS2, ARNT, ARNT2, ARPC1A, ARPC1B, ARPC2, ARPC3, ARPC4, ARPC4-TTLL3, ARPC5, ARPC5L, ARPIN, ARPIN-AP3S2, ARPP19, ARPP21, ARR3, ARRB1, ARRB2, ARRDC1, ARRDC2, ARRDC3, ARRDC4, ARSA, ARSB, ARSD,
ARSF, ARSG, ARSI, ARSK, ARSL, ART1, ART3, ART4, ART5, ARTN, ARV1, ARVCF, AS3MT, ASAH1, ASAP1, ASAP2, ASAP3, ASB1, ASB10, ASB11, ASB12, ASB13, ASB14, ASB15, ASB16,
ASB17, ASB18, ASB2, ASB3, ASB4, ASB5, ASB6, ASB7, ASB8, ASB9, ASCC1, ASCC2, ASCC3, ASCL1, ASCL4, ASF1A, ASF1B, ASGR1, ASGR2, ASH1L, ASH2L, ASIC1, ASIC2, ASIC3, ASIC4,
ASIC5, ASL, ASMT, ASMTL, ASNS, ASNSD1, ASPA, ASPDH, ASPG, ASPH, ASPHD1, ASPHD2, ASPM, ASPN, ASPNAT, ASPRV1, ASPSCR1, ASRGL1, ASS1, ASTE1, ASTN1, ASTN2, ASXL1, ASXL2, ASXL3,
ASZ1, ATAD1, ATAD2, ATAD2B, ATAD3A, ATAD3B, ATAD3C, ATAD5, ATCAY, ATE1, ATF1, ATF2, ATF3, ATF4, ATF5, ATF6, ATF6B, ATF7, ATF7IP, ATF7IP2, ATG10, ATG101, ATG12, ATG13, ATG14,
ATG16L1, ATG16L2, ATG2A, ATG2B, ATG3, ATG4A, ATG4B, ATG4C, ATG4D, ATG5, ATG7, ATG9A, ATIC, ATL1, ATL2, ATL3, ATM, ATMIN, ATN1, ATOH7, ATOH8, ATOSB, ATOX1, ATP10A, ATP10B,
ATP10D, ATP11A, ATP11B, ATP11C, ATP12A, ATP13A1, ATP13A2, ATP13A3, ATP13A4, ATP13A5, ATP1A1, ATP1A2, ATP1A3, ATP1A4, ATP1B1, ATP1B2, ATP1B3, ATP1B4, ATP23, ATP2A1, ATP2A2, ATP2A3, ATP2B1, ATP2B2, ATP2B4,
ATP2C1, ATP2C2, ATP4A, ATP4B, ATP5F1A, ATP5F1B, ATP5F1C, ATP5F1D, ATP5F1E, ATP5IF1, ATP5MC1, ATP5MC2, ATP5MC3, ATP5ME, ATP5MF, ATP5MG, ATP5MGL, ATP5MJ, ATP5MK, ATP5PB, ATP5PD, ATP5PF, ATP5PO, ATP6AP1, ATP6AP1L,
ATP6AP2, ATP6V0A1, ATP6V0A2, ATP6V0A4, ATP6V0B, ATP6V0C, ATP6V0D1, ATP6V0D2, ATP6V0E1, ATP6V0E2, ATP6V1A, ATP6V1B1, ATP6V1B2, ATP6V1C1, ATP6V1C2, ATP6V1D, ATP6V1E1, ATP6V1E2, ATP6V1F, ATP6V1G1, ATP6V1H, ATP7A, ATP7B, ATP8A1, ATP8A2,
ATP8B1, ATP8B2, ATP8B3, ATP8B4, ATP9A, ATP9B, ATPAF1, ATPAF2, ATPSCKMT, ATR, ATRAID, ATRIP, ATRN, ATRNL1, ATRX, ATXN1, ATXN10, ATXN1L, ATXN2, ATXN2L, ATXN3, ATXN7, ATXN7L3, AUH, AUNIP,
AUP1, AURKA, AURKAIP1, AURKB, AURKC, AUTS2, AVEN, AVIL, AVL9, AVPI1, AVPR1A, AVPR2, AWAT1, AWAT2, AXIN1, AXIN2, AXL, AZGP1, AZI2, AZIN1, AZIN2, AZU1, B2M, B2R4A9_HUMAN, B2R5R8_HUMAN,
B2RA73_HUMAN, B3GALNT1, B3GALNT2, B3GALT1, B3GALT2, B3GALT5, B3GALT6, B3GAT1, B3GAT2, B3GAT3, B3GLCT, B3GNT1, B3GNT2, B3GNT3, B3GNT4, B3GNT5, B3GNT6, B3GNT7, B3GNT9, B4DF76_HUMAN, B4DIM8_HUMAN, B4DKV0_HUMAN, B4DLE8_HUMAN, B4DMQ9_HUMAN, B4DQ47_HUMAN,
B4E0Y9_HUMAN, B4GALNT1, B4GALNT2, B4GALNT3, B4GALNT4, B4GALT1, B4GALT2, B4GALT3, B4GALT4, B4GALT5, B4GALT6, B4GALT7, B5MC82_HUMAN, B7Z8C9_HUMAN, B7Z8R9_HUMAN, B9D1, B9D2, BAALC, BAAT, BABAM1, BACC1, BACE1, BACE2, BACH1, BACH2,
BAD, BAG1, BAG2, BAG3, BAG4, BAG5, BAGE5, BAHD1, BAIAP2, BAIAP2L1, BAIAP2L2, BAIAP3, BAK1, BAMBI, BANF1, BANF2, BANK1, BANP, BAP1, BARD1, BARHL1, BARX1, BARX2, BASP1, BATF2,
BATF3, BAX, BAZ1A, BAZ2A, BAZ2B, BBC3, BBIP1, BBOF1, BBOX1, BBS10, BBS12, BBS2, BBS4, BBS5, BBS7, BBS9, BBX, BCAM, BCAN, BCAP29, BCAP31, BCAR1, BCAR3, BCAS1, BCAS2,
BCAS3, BCAS4, BCAT1, BCAT2, BCCIP, BCDIN3D, BCHE, BCKDHA, BCKDHB, BCKDK, BCL10, BCL11A, BCL11B, BCL2, BCL2A1, BCL2L1, BCL2L10, BCL2L11, BCL2L12, BCL2L13, BCL2L14, BCL2L15, BCL2L2, BCL2L2-PABPN1, BCL3,
BCL6, BCL6B, BCL7A, BCL7C, BCL9L, BCLAF1, BCLAF3, BCO1, BCO2, BCOR, BCORL1, BCR, BCS1L, BDH1, BDH2, BDKRB1, BDKRB2, BDNF, BDP1, BECN1, BEGAIN, BEND5, BEND6, BEND7, BEST1,
BEST2, BEST3, BET1, BEX1, BEX2, BEX3, BEX4, BEX5, BFAR, BFSP1, BFSP2, BGN, BHLHE40, BHMT, BHMT2, BICD1, BICD2, BICDL1, BID, BIK, BIN1, BIN2, BIN3, BIRC2, BIRC3,
BIRC5, BIRC6, BIRC7, BIRC8, BIVM, BKGD, BLCAP, BLK, BLMH, BLOC1S1, BLOC1S2, BLOC1S3, BLOC1S4, BLOC1S5, BLOC1S6, BLTP1, BLTP2, BLTP3A, BLVRA, BLVRB, BLZF1, BMAL1, BMAL2, BMERB1, BMF,
BMI1, BMP1, BMP10, BMP2K, BMP3, BMP4, BMP5, BMP6, BMP7, BMP8B, BMPER, BMPR1A, BMPR1B, BMPR2, BMS1, BMX, BNC1, BNIP1, BNIP2, BNIP3, BNIP3L, BNIPL, BOC, BOD1, BOD1L1,
BOD1L2, BOK, BOLA2, BOLA2B, BOLA3, BOLL, BOP1, BORA, BORCS8, BORCS8-MEF2B, BPGM, BPI, BPIFA1, BPIFA2, BPIFA3, BPIFB1, BPIFB2, BPIFB3, BPIFB4, BPIFB6, BPIFC, BPNT1, BPNT2, BPTF, BRAF,
BRAP, BRAT1, BRCA1, BRCA2, BRCC3, BRD3, BRD4, BRD7, BRD8, BRD9, BRDT, BRF1, BRF2, BRI3, BRICD5, BRINP1, BRINP2, BRINP3, BRIX1, BRK1, BRME1, BRMS1, BRMS1L, BROX, BRPF1,
BRPF3, BRS3, BRSK1, BRSK2, BRWD1, BRWD3, BSCL2, BSG, BSN, BSND, BSPH1, BSPRY, BST1, BST2, BTAF1, BTBD1, BTBD10, BTBD2, BTBD3, BTBD6, BTBD7, BTBD8, BTBD9, BTC, BTD,
BTF3, BTG1, BTG3, BTG4, BTK, BTLA, BTN1A1, BTN2A1, BTN2A2, BTN3A1, BTN3A2, BTN3A3, BTNL3, BTNL8, BTNL9, BTRC, BUB1, BUB1B, BUB3, BUD13, BUD31, BYSL, BZW1, BZW2, C10orf105,
C10orf90, C11orf24, C11orf52, C11orf68, C11orf87, C12orf57, C14orf119, C14orf132, C14orf180, C14orf93, C15orf61, C15orf62, C16orf46, C16orf54, C16orf78, C16orf89, C17orf67, C17orf78, C18orf32, C18orf54, C19orf12, C19orf18, C19orf33, C19orf47, C1D,
C1GALT1, C1GALT1C1, C1orf115, C1orf116, C1orf159, C1orf162, C1orf174, C1orf198, C1orf210, C1orf35, C1orf52, C1orf56, C1QA, C1QB, C1QBP, C1QC, C1QL1, C1QL4, C1QTNF1, C1QTNF2, C1QTNF3, C1QTNF4, C1QTNF5, C1QTNF6, C1QTNF7,
C1QTNF8, C1QTNF9, C1QTNF9B, C1R, C1RL, C1S, C20orf141, C2CD2, C2CD2L, C2CD3, C2CD4A, C2CD4C, C2CD4D, C2CD5, C2orf15, C2orf42, C2orf66, C2orf69, C3, C3AR1, C3orf18, C3orf38, C3orf49, C3orf52, C3orf80,
C4A, C4BPA, C4BPB, C4orf46, C5, C5AR1, C5AR2, C5orf15, C5orf46, C5orf63, C6, C6orf120, C6ORF50, C6orf58, C6orf62, C6orf89, C7, C8A, C8B, C8G, C8orf44, C9, C9IZ59_HUMAN, C9orf57, C9orf72,
C9orf78, CA1, CA10, CA11, CA12, CA13, CA2, CA3, CA4, CA5A, CA5B, CA7, CA8, CA9, CAAP1, CAB39, CAB39L, CABIN1, CABLES1, CABLES2, CABP1, CABP2, CABP4, CABP5, CABP7,
CABS1, CABYR, CACFD1, CACHD1, CACNA1A, CACNA1B, CACNA1C, CACNA1D, CACNA1E, CACNA1F, CACNA1G, CACNA1H, CACNA1I, CACNA1S, CACNA2D1, CACNA2D2, CACNA2D3, CACNA2D4, CACNB1, CACNB2, CACNB3, CACNB4, CACNG1, CACNG2, CACNG3,
CACNG4, CACNG5, CACNG6, CACNG7, CACNG8, CACTIN, CACUL1, CACYBP, CAD, CADM1, CADM2, CADM3, CADM4, CADPS, CADPS2, CALB1, CALB2, CALCA, CALCB, CALCOCO1, CALCOCO2, CALCR, CALCRL, CALD1, CALHM1,
CALHM2, CALHM3, CALHM4, CALHM5, CALHM6, CALM1, CALM2, CALM3, CALML3, CALML4, CALML5, CALML6, CALN1, CALR, CALR3, CALU, CALY, CAMK1, CAMK1D, CAMK2A, CAMK2B, CAMK2D, CAMK2G, CAMK2N1, CAMK2N2,
CAMK4, CAMKK1, CAMKK2, CAMKMT, CAMKV, CAMLG, CAMP_HUMAN, CAMSAP1, CAMSAP2, CAMSAP3, CAMTA1, CAMTA2, CAND1, CAND2, CANT1, CANX, CAP1, CAP2, CAPG, CAPN1, CAPN10, CAPN11, CAPN12, CAPN13, CAPN15,
CAPN2, CAPN3, CAPN5, CAPN6, CAPN8, CAPN9, CAPNS1, CAPRIN1, CAPRIN2, CAPS, CAPS2, CAPSL, CAPZA1, CAPZA2, CAPZA3, CAPZB, CARD10, CARD14, CARD16, CARD19, CARD6, CARD8, CARD9, CARF, CARHSP1,
CARM1, CARMIL1, CARMIL2, CARMIL3, CARNS1, CARS1, CARS2, CARTPT, CASC3, CASD1, CASK, CASKIN1, CASKIN2, CASP1, CASP10, CASP12, CASP14, CASP2, CASP3, CASP4, CASP5, CASP6, CASP7, CASP8, CASP9,
CASQ1, CASQ2, CASR, CASS4, CAST, CASZ1, CAT, CATIP, CATSPER1, CATSPER2, CATSPER3, CATSPERB, CATSPERD, CATSPERE, CATSPERG, CATSPERQ, CATSPERZ, CAV1, CAV2, CAV3, CAVIN1, CAVIN2, CAVIN3, CAVIN4, CBARP,
CBFA2T2, CBFA2T3, CBFB, CBLB, CBLC, CBLIF, CBLL1, CBLL2, CBLN1, CBLN2, CBLN4, CBR1, CBR3, CBR4, CBS, CBX1, CBX2, CBX3, CBX4, CBX5, CBX6, CBX7, CBX8, CBY1, CBY2,
CC2D1A, CC2D1B, CC2D2A, CCAR1, CCAR2, CCBE1, CCDC106, CCDC107, CCDC110, CCDC116, CCDC120, CCDC124, CCDC125, CCDC126, CCDC13, CCDC134, CCDC136, CCDC137, CCDC14, CCDC141, CCDC146, CCDC15, CCDC167, CCDC174, CCDC180,
CCDC181, CCDC184, CCDC22, CCDC25, CCDC28B, CCDC3, CCDC30, CCDC38, CCDC39, CCDC40, CCDC47, CCDC50, CCDC51, CCDC59, CCDC6, CCDC61, CCDC62, CCDC66, CCDC70, CCDC77, CCDC78, CCDC8, CCDC80, CCDC81, CCDC85B,
CCDC85C, CCDC86, CCDC87, CCDC88A, CCDC88B, CCDC88C, CCDC89, CCDC9, CCDC90B, CCDC91, CCDC92, CCDC93, CCDC97, CCDC9B, CCHCR1, CCIN, CCK, CCKAR, CCKBR, CCL1, CCL11, CCL13, CCL14, CCL15, CCL15-CCL14,
CCL16, CCL17, CCL18, CCL19, CCL2, CCL20, CCL21, CCL22, CCL23, CCL25, CCL27, CCL28, CCL3, CCL3L1, CCL3L3, CCL4, CCL4L1, CCL4L2, CCL5, CCL7, CCL8, CCM2, CCM2L, CCN1, CCN2,
CCN3, CCN4, CCN5, CCNA1, CCNA2, CCNB1, CCNB1IP1, CCNB2, CCNB3, CCNC, CCND1, CCND2, CCND3, CCNDBP1, CCNE1, CCNE2, CCNF, CCNG1, CCNG2, CCNH, CCNI, CCNJ, CCNJL, CCNK, CCNL1,
CCNL2, CCNO, CCNQ, CCNT2, CCNY, CCNYL1, CCP110, CCPG1, CCR1, CCR2, CCR3, CCR4, CCR6, CCR7, CCR8, CCRL2, CCS, CCSAP, CCSER2, CCT2, CCT3, CCT4, CCT5, CCT6A, CCT6B,
CCT7, CCT8, CCT8L2, CCZ1, CCZ1B, CD109, CD14, CD151, CD160, CD163, CD163L1, CD164, CD177, CD180, CD19, CD1A, CD1B, CD1D, CD1E, CD2, CD200, CD200R1, CD200R1L, CD207, CD209,
CD22, CD226, CD244, CD247, CD248, CD27, CD274, CD276, CD28, CD2AP, CD2BP2, CD300A, CD300C, CD300E, CD300LB, CD300LD, CD300LF, CD300LG, CD302, CD320, CD33, CD34, CD36, CD38, CD3D,
CD3E, CD4, CD40, CD40LG, CD44, CD46, CD47, CD48, CD5, CD52, CD53, CD55, CD58, CD59, CD5L, CD63, CD68, CD69, CD7, CD70, CD72, CD74, CD79A, CD79B, CD80,
CD81, CD82, CD83, CD84, CD86, CD8A, CD8B, CD9, CD93, CD96, CD99, CD99L2, CDA, CDADC1, CDAN1, CDC123, CDC14A, CDC14B, CDC16, CDC20, CDC23, CDC25A, CDC25B, CDC25C, CDC26,
CDC27, CDC34, CDC37, CDC37L1, CDC40, CDC42, CDC42BPA, CDC42BPB, CDC42EP1, CDC42EP2, CDC42EP3, CDC42EP4, CDC42SE1, CDC42SE2, CDC45, CDC50A, CDC50B, CDC50CP, CDC5L, CDC6, CDC7, CDC73, CDCA2, CDCA3, CDCA4,
CDCA5, CDCA7, CDCA7L, CDCA8, CDCP1, CDCP2, CDH1, CDH11, CDH12, CDH13, CDH15, CDH16, CDH17, CDH18, CDH19, CDH2, CDH22, CDH23, CDH24, CDH26, CDH3, CDH4, CDH5, CDH6, CDH8,
CDHR1, CDHR2, CDHR3, CDHR5, CDIP1, CDIPT, CDK1, CDK10, CDK11A, CDK11B, CDK12, CDK13, CDK14, CDK15, CDK16, CDK17, CDK18, CDK19, CDK2, CDK20, CDK2AP1, CDK3, CDK4, CDK5, CDK5R1,
CDK5R2, CDK5RAP1, CDK5RAP2, CDK5RAP3, CDK6, CDK7, CDK8, CDK9, CDKAL1, CDKL1, CDKL2, CDKL3, CDKN1A, CDKN1B, CDKN1C, CDKN2A, CDKN2AIP, CDKN2B, CDKN2C, CDKN2D, CDNF, CDO1, CDON, CDR2, CDS1,
CDS2, CDT1, CDV3, CDX1, CDX2, CDY1, CDY1B, CDY2A, CDY2B, CDYL, CEACAM1, CEACAM19, CEACAM21, CEACAM3, CEACAM5, CEACAM6, CEACAM7, CEACAM8, CEBPA, CEBPB, CEBPD, CEBPE, CEBPG, CEBPZ, CECR2,
CEL, CELA1, CELA2A, CELA3A, CELA3B, CELF1, CELF2, CELF3, CELF4, CELF5, CELF6, CELSR1, CELSR2, CELSR3, CEMIP, CEMIP2, CEMP1, CEND1, CENPA, CENPB, CENPC, CENPE, CENPF, CENPI, CENPK,
CENPL, CENPM, CENPN, CENPO, CENPP, CENPQ, CENPS, CENPT, CENPU, CENPV, CENPW, CEP104, CEP112, CEP120, CEP126, CEP128, CEP131, CEP135, CEP152, CEP162, CEP164, CEP170, CEP170B, CEP19, CEP192,
CEP20, CEP250, CEP290, CEP295, CEP350, CEP43, CEP44, CEP55, CEP57, CEP57L1, CEP63, CEP68, CEP70, CEP72, CEP76, CEP78, CEP85, CEP85L, CEP89, CEP95, CEP97, CEPT1, CER1, CERCAM, CERK,
CERKL, CERS1, CERS2, CERS3, CERS4, CERS5, CERS6, CERT1, CES1, CES2, CES3, CES4A, CES5A, CETN1, CETN2, CETN3, CETP, CFAP184, CFAP20, CFAP221, CFAP263, CFAP298, CFAP410, CFAP418, CFAP43,
CFAP45, CFAP46, CFAP47, CFAP52, CFAP53, CFAP54, CFAP58, CFAP65, CFAP68, CFAP70, CFAP74, CFAP91, CFAP95, CFB, CFC1, CFC1B, CFD, CFDP1, CFH, CFHR1, CFHR2, CFHR3, CFHR4, CFHR5, CFI,
CFL1, CFL2, CFLAR, CFP, CGA, CGAS, CGB3, CGB5, CGB7, CGB8, CGGBP1, CGN, CGNL1, CGREF1, CGRRF1, CH25H, CHAC1, CHAC2, CHAD, CHADL, CHAF1A, CHAF1B, CHAMP1, CHAT, CHCHD1,
CHCHD10, CHCHD2, CHCHD3, CHCHD4, CHCHD5, CHCHD6, CHCHD7, CHD1, CHD1L, CHD2, CHD3, CHD4, CHD5, CHD6, CHD7, CHD8, CHD9, CHDH, CHEK1, CHEK2, CHFR, CHGA, CHGB, CHI3L1, CHI3L2,
CHIA, CHIC1, CHIC2, CHID1, CHIT1, CHKA, CHKB, CHL1, CHLSN, CHM, CHML, CHMP1A, CHMP1B, CHMP2A, CHMP2B, CHMP3, CHMP4A, CHMP4B, CHMP4C, CHMP5, CHMP6, CHMP7, CHN1, CHN2, CHODL,
CHORDC1, CHP1, CHP2, CHPF, CHPF2, CHPT1, CHRAC1, CHRDL1, CHRFAM7A, CHRM1, CHRM2, CHRM3, CHRM4, CHRM5, CHRNA1, CHRNA10, CHRNA2, CHRNA3, CHRNA4, CHRNA5, CHRNA6, CHRNA7, CHRNA9, CHRNB1, CHRNB2,
CHRNB3, CHRND, CHRNE, CHRNG, CHST1, CHST10, CHST11, CHST12, CHST13, CHST14, CHST15, CHST2, CHST3, CHST4, CHST5, CHST6, CHST7, CHST8, CHST9, CHSY1, CHSY3, CHTF18, CHTF8, CHTOP, CHUK,
CHURC1, CHURC1-FNTB, CIAO1, CIAO2A, CIAO2B, CIAO3, CIAPIN1, CIB1, CIB2, CIB4, CIC, CIDEA, CIDEB, CIDEC, CILP, CILP2, CIMAP1A, CIMAP1D, CIMAP3, CIMIP2A, CINP, CIP2A, CIPC, CIRBP, CIRSR,
CISD1, CISD2, CISD3, CISH, CIT, CITED1, CITED2, CIZ1, CKAP2, CKAP2L, CKAP4, CKAP5, CKB, CKLF, CKM, CKMT1A, CKMT1B, CKMT2, CKS1B, CKS2, CLASP1, CLASP2, CLASRP, CLC, CLCA1,
CLCA2, CLCA4, CLCC1, CLCF1, CLCN2, CLCN3, CLCN4, CLCN5, CLCN6, CLCN7, CLCNKA, CLCNKB, CLDN1, CLDN10, CLDN11, CLDN12, CLDN14, CLDN15, CLDN17, CLDN19, CLDN2, CLDN20, CLDN22, CLDN5, CLDN6,
CLDN7, CLDN8, CLDN9, CLDND1, CLDND2, CLEC10A, CLEC11A, CLEC12A, CLEC12B, CLEC14A, CLEC16A, CLEC17A, CLEC18A, CLEC18B, CLEC18C, CLEC1A, CLEC1B, CLEC2A, CLEC2B, CLEC2D, CLEC3A, CLEC3B, CLEC4A, CLEC4D, CLEC4E,
CLEC4F, CLEC4G, CLEC4M, CLEC6A, CLEC7A, CLECL1, CLGN, CLIC2, CLIC3, CLIC4, CLIC5, CLIC6, CLINT1, CLIP1, CLIP3, CLK1, CLK2, CLK3, CLK4, CLLU1, CLMN, CLMP, CLN3, CLN5, CLN6,
CLN8, CLNK, CLNS1A, CLOCK, CLP1, CLPB, CLPP, CLPS, CLPSL1, CLPTM1, CLPTM1L, CLPX, CLRN1, CLRN3, CLSPN, CLSTN1, CLSTN2, CLSTN3, CLTA, CLTB, CLTC, CLTCL1, CLTRN, CLU, CLUH,
CLUL1, CLVS1, CLVS2, CLXN, CLYBL, CMA1, CMAS, CMBL, CMC1, CMC2, CMC4, CMIP, CMKLR1, CMKLR2, CMPK1, CMPK2, CMSS1, CMTM1, CMTM2, CMTM3, CMTM4, CMTM5, CMTM6, CMTM7, CMTM8,
CMTR1, CMTR2, CMYA5, CNBD2, CNBP, CNDP1, CNDP2, CNEP1R1, CNFN, CNGA1, CNGA4, CNGB1, CNGB3, CNIH1, CNIH2, CNIH3, CNIH4, CNKSR1, CNKSR2, CNKSR3, CNMD, CNN1, CNN2, CNN3, CNNM1,
CNNM2, CNNM3, CNNM4, CNOT1, CNOT10, CNOT11, CNOT12, CNOT2, CNOT4, CNOT6, CNOT6L, CNOT7, CNOT8, CNOT9, CNP, CNPPD1, CNPY2, CNPY3, CNPY4, CNR1, CNR2, CNRIP1, CNST, CNTD1, CNTF,
CNTFR, CNTLN, CNTN1, CNTN2, CNTN3, CNTN4, CNTN5, CNTN6, CNTNAP2, CNTNAP3, CNTNAP4, CNTNAP5, CNTRL, CNTROB, COA1, COA3, COA4, COA5, COA6, COA7, COA8, COASY, COBL, COBLL1, COCH,
COG1, COG2, COG3, COG4, COG5, COG6, COG7, COIL, COL11A1, COL12A1, COL13A1, COL14A1, COL15A1, COL16A1, COL17A1, COL18A1, COL19A1, COL1A1, COL1A2, COL20A1, COL21A1, COL22A1, COL23A1, COL24A1, COL27A1,
COL28A1, COL2A1, COL3A1, COL4A1, COL4A2, COL4A3, COL4A4, COL4A5, COL4A6, COL5A1, COL5A2, COL5A3, COL6A1, COL6A2, COL6A3, COL6A5, COL6A6, COL7A1, COL8A1, COL8A2, COL9A1, COL9A2, COL9A3, COLEC10, COLEC11,
COLEC12, COLGALT1, COLGALT2, COLQ, COMMD1, COMMD10, COMMD2, COMMD3, COMMD4, COMMD5, COMMD6, COMMD7, COMMD8, COMMD9, COMP, COMT, COMTD1, COP1, COPA, COPB1, COPB2, COPE, COPG1, COPRS, COPS2,
COPS3, COPS4, COPS5, COPS6, COPS7A, COPS7B, COPS8, COPZ1, COQ10A, COQ10B, COQ2, COQ3, COQ4, COQ5, COQ6, COQ7, COQ8A, COQ8B, COQ9, CORIN, CORO1A, CORO1B, CORO1C, CORO2A, CORO2B,
CORO6, CORO7, CORO7-PAM16, CORT, COTL1, COX10, COX11, COX14, COX15, COX16, COX17, COX18, COX19, COX20, COX4I1, COX4I2, COX5A, COX5B, COX6A1, COX6A2, COX6B1, COX6B2, COX6C, COX7A1, COX7A2,
COX7A2L, COX7B, COX7B2, COX7C, COX8A, COXFA4, COXFA4L3, CP, CPA2, CPA3, CPA4, CPA6, CPAMD8, CPAP, CPB1, CPB2, CPD, CPE, CPEB1, CPEB3, CPEB4, CPED1, CPLANE1, CPLANE2, CPLX1,
CPLX2, CPLX3, CPLX4, CPM, CPN1, CPN2, CPNE1, CPNE2, CPNE3, CPNE4, CPNE5, CPNE6, CPNE7, CPNE8, CPNE9, CPO, CPOX, CPPED1, CPQ, CPS1, CPSF1, CPSF2, CPSF3, CPSF4, CPSF6,
CPSF7, CPT1A, CPT1B, CPT1C, CPT2, CPTP, CPVL, CPXCR1, CPXM1, CPXM2, CPZ, CR1L, CR2, CRABP1, CRABP2, CRACR2A, CRACR2B, CRADD, CRAMP1, CRAT, CRB1, CRB2, CRB3, CRBN, CRCP,
CREB1, CREB3, CREB3L1, CREB3L2, CREB3L3, CREB3L4, CREB5, CREBBP, CREBL2, CREBRF, CREBZF, CREG1, CREG2, CRELD1, CRELD2, CREM, CRH, CRHBP, CRHR1, CRHR2, CRIM1, CRIP1, CRIP2, CRIPAK, CRIPT,
CRIPTO, CRISP2, CRISP3, CRISPLD1, CRISPLD2, CRK, CRKL, CRLF1, CRLF2, CRLF3, CRMP1, CRNKL1, CRNN, CROCC, CROT, CRP, CRTAC1, CRTAP, CRTC1, CRTC2, CRTC3, CRX, CRY1, CRY2, CRYAA,
CRYAB, CRYBA2, CRYBB1, CRYBB2, CRYBB3, CRYBG1, CRYBG2, CRYBG3, CRYGA, CRYGB, CRYGC, CRYGD, CRYGS, CRYL1, CRYM, CRYZ, CRYZL1, CS, CSAD, CSDC2, CSDE1, CSE1L, CSF1, CSF1R, CSF2,
CSF2RA, CSF3R, CSGALNACT1, CSGALNACT2, CSH1, CSH2, CSHL1, CSK, CSKMT, CSMD1, CSMD2, CSMD3, CSN1S1, CSN2, CSN3, CSNK1A1, CSNK1A1L, CSNK1D, CSNK1E, CSNK1G1, CSNK1G2, CSNK1G3, CSNK2A1, CSNK2A2, CSPG4,
CSPG5, CSPP1, CSRNP1, CSRNP2, CSRNP3, CSRP1, CSRP2, CSRP3, CST1, CST2, CST3, CST4, CST5, CST6, CST7, CST8, CST9, CST9L, CSTA, CSTB, CSTF1, CSTF2, CSTF2T, CSTF3, CSTL1,
CSTPP1, CT83, CTAG2, CTAGE1, CTAGE4, CTAGE8, CTBP1, CTBP2, CTBS, CTC1, CTCF, CTCFL, CTDNEP1, CTDP1, CTDSP1, CTDSP2, CTDSPL, CTDSPL2, CTF1, CTH, CTHRC1, CTIF, CTLA4, CTNNA1, CTNNA2,
CTNNA3, CTNNAL1, CTNNB1, CTNNBIP1, CTNNBL1, CTNND1, CTNND2, CTNS, CTPS1, CTPS2, CTR9, CTRB1, CTRB2, CTRC, CTRL, CTSA, CTSB, CTSC, CTSD, CTSF, CTSG, CTSH, CTSK, CTSL, CTSO,
CTSS, CTSV, CTSW, CTSZ, CTTN, CTTNBP2, CTTNBP2NL, CTU1, CTU2, CTXN1, CTXN2, CTXN3, CUEDC2, CUL1, CUL2, CUL3, CUL4A, CUL4B, CUL5, CUL7, CUL9, CUTC, CUX1, CUX2, CUZD1,
CWC22, CWC27, CWF19L1, CWF19L2, CWH43, CX3CL1, CX3CR1, CXADR, CXCL1, CXCL10, CXCL11, CXCL12, CXCL13, CXCL14, CXCL16, CXCL17, CXCL2, CXCL3, CXCL5, CXCL6, CXCL8, CXCL9, CXCR1, CXCR2, CXCR3,
CXCR4, CXCR5, CXCR6, CXorf66, CXXC1, CXXC5, CYB561, CYB561A3, CYB561D1, CYB561D2, CYB5A, CYB5B, CYB5D1, CYB5D2, CYB5R1, CYB5R2, CYB5R3, CYB5R4, CYB5R5, CYBA, CYBB, CYBC1, CYBRD1, CYC1, CYCS,
CYFIP1, CYFIP2, CYGB, CYLC1, CYLC2, CYLD, CYP11A1, CYP11B1, CYP11B2, CYP17A1, CYP19A1, CYP1A1, CYP1A2, CYP1B1, CYP20A1, CYP26B1, CYP27A1, CYP27B1, CYP27C1, CYP2A6, CYP2A7, CYP2B6, CYP2C18, CYP2C19, CYP2C8,
CYP2C9, CYP2D6, CYP2E1, CYP2F1, CYP2J2, CYP2R1, CYP2S1, CYP2U1, CYP2W1, CYP39A1, CYP3A4, CYP3A43, CYP3A5, CYP46A1, CYP4A11, CYP4A22, CYP4B1, CYP4F11, CYP4F12, CYP4F2, CYP4F22, CYP4F3, CYP4V2, CYP4X1, CYP4Z1,
CYP51A1, CYP7A1, CYP7B1, CYP8B1, CYREN, CYRIA, CYRIB, CYS1, CYSLTR1, CYSLTR2, CYSRT1, CYSTM1, CYTH1, CYTH2, CYTH3, CYTH4, CYTIP, CYTL1, CYYR1, CZIB, D2HGDH, DAAM1, DAAM2, DAB1, DAB2,
DAB2IP, DACH1, DACH2, DACT1, DACT2, DACT3, DAD1, DAG1, DAGLA, DAGLB, DALRD3, DAND5, DAO, DAOA, DAP, DAP3, DAPK1, DAPK3, DAPL1, DAPP1, DARS1, DARS2, DAW1, DAZ1, DAZ2,
DAZ3, DAZ4, DAZAP1, DAZAP2, DAZL, DBF4, DBF4B, DBH, DBI, DBN1, DBNDD1, DBNDD2, DBNL, DBP, DBR1, DBT, DCAF1, DCAF10, DCAF11, DCAF12, DCAF13, DCAF15, DCAF16, DCAF17, DCAF4,
DCAF5, DCAF6, DCAF7, DCAF8, DCAKD, DCANP1, DCBLD1, DCBLD2, DCD, DCDC1, DCDC2, DCHS1, DCHS2, DCK, DCLK1, DCLK2, DCLK3, DCLRE1A, DCLRE1B, DCLRE1C, DCN, DCP1B, DCP2, DCPH1, DCPS,
DCST1, DCST2, DCSTAMP, DCT, DCTD, DCTN1, DCTN2, DCTN3, DCTN4, DCTN5, DCTN6, DCTPP1, DCUN1D1, DCUN1D3, DCUN1D4, DCX, DCXR, DDAH1, DDB1, DDB2, DDC, DDHD1, DDHD2, DDI1, DDI2,
DDIAS, DDIT3, DDIT4, DDIT4L, DDN, DDO, DDOST, DDR2, DDRGK1, DDTL, DDX1, DDX10, DDX11, DDX17, DDX18, DDX19A, DDX19B, DDX20, DDX21, DDX23, DDX24, DDX25, DDX27, DDX28, DDX31,
DDX39A, DDX3X, DDX3Y, DDX4, DDX41, DDX42, DDX43, DDX46, DDX47, DDX49, DDX5, DDX50, DDX51, DDX52, DDX53, DDX54, DDX55, DDX56, DDX59, DDX6, DDX60, DEAF1, DECR1, DECR2, DEDD,
DEDD2, DEF6, DEF8, DEFA1, DEFA1B, DEFA3, DEFA4, DEFA5, DEFA6, DEFB1, DEFB103A, DEFB103B, DEFB104A, DEFB104B, DEFB105A, DEFB105B, DEFB106A, DEFB106B, DEFB107A, DEFB107B, DEFB108B, DEFB118, DEFB119, DEFB121, DEFB123,
DEFB124, DEFB125, DEFB126, DEFB127, DEFB128, DEFB129, DEFB132, DEFB4A, DEFB4B, DEGS1, DEK, DELE1, DENND1A, DENND1B, DENND1C, DENND2A, DENND2B, DENND2C, DENND2D, DENND3, DENND4A, DENND4B, DENND4C, DENND5A, DENND5B,
DENND6A, DENND6B, DENR, DEPDC1, DEPDC1B, DEPDC4, DEPDC5, DEPDC7, DEPP1, DEPTOR, DERA, DERL1, DERL2, DERL3, DES, DESI1, DESI2, DET1, DEUP1, DFFA, DFFB, DGAT1, DGAT2, DGCR2, DGCR6,
DGCR6L, DGCR8, DGKA, DGKB, DGKD, DGKE, DGKG, DGKH, DGKI, DGKQ, DGKZ, DGLUCY, DGUOK, DHCR24, DHCR7, DHDDS, DHDH, DHFR, DHFR2, DHH, DHODH, DHPS, DHRS1, DHRS11, DHRS12,
DHRS13, DHRS2, DHRS3, DHRS4, DHRS4L2, DHRS7, DHRS7B, DHRS9, DHRSX, DHTKD1, DHX15, DHX29, DHX30, DHX32, DHX33, DHX34, DHX35, DHX36, DHX37, DHX38, DHX40, DHX57, DHX58, DHX8, DHX9,
DIABLO, DIAPH1, DIAPH3, DICER1, DIDO1, DIMT1, DIO1, DIO2, DIO3, DIP2A, DIP2B, DIP2C, DIPK1B, DIPK1C, DIPK2A, DIPK2B, DIRAS1, DIRAS2, DIRAS3, DIS3, DIS3L, DIS3L2, DISC1, DISP1, DISP2,
DISP3, DIXDC1, DKC1, DKFZP666M039.1-201, DKFZP686D09174.1-001, DKFZP761J1410, DKK1, DKK2, DKK3, DKKL1, DLAT, DLC1, DLD, DLEC1, DLG1, DLG2, DLG3, DLG4, DLG5, DLGAP1, DLGAP2, DLGAP3, DLGAP4, DLGAP5, DLK1,
DLK2, DLL3, DLL4, DLST, DLX1, DLX2, DLX3, DLX4, DLX5, DLX6, DMAC1, DMAC2, DMAC2L, DMAP1, DMBT1, DMC1, DMD, DMGDH, DMKN, DMP1, DMPK, DMRT1, DMRT2, DMRT3, DMRTA1,
DMRTA2, DMRTB1, DMRTC1, DMRTC2, DMTF1, DMTN, DMXL2, DNA2, DNAAF1, DNAAF10, DNAAF11, DNAAF19, DNAAF2, DNAAF3, DNAAF4, DNAAF5, DNAAF6, DNAH1, DNAH10, DNAH11, DNAH17, DNAH2, DNAH3, DNAH5, DNAH6,
DNAH7, DNAH8, DNAH9, DNAI1, DNAI2, DNAI4, DNAJA1, DNAJA2, DNAJA3, DNAJA4, DNAJB1, DNAJB11, DNAJB12, DNAJB13, DNAJB14, DNAJB2, DNAJB4, DNAJB5, DNAJB6, DNAJB7, DNAJB8, DNAJB9, DNAJC1, DNAJC10, DNAJC11,
DNAJC13, DNAJC14, DNAJC15, DNAJC16, DNAJC17, DNAJC18, DNAJC19, DNAJC2, DNAJC21, DNAJC22, DNAJC24, DNAJC25, DNAJC27, DNAJC3, DNAJC4, DNAJC5, DNAJC5B, DNAJC5G, DNAJC6, DNAJC7, DNAJC8, DNAJC9, DNAL4, DNALI1, DNASE1,
DNASE1L1, DNASE1L2, DNASE1L3, DNASE2, DNASE2B, DND1, DNER, DNHD1, DNLZ, DNM1, DNM1L, DNM2, DNM3, DNMBP, DNMT1, DNMT3A, DNMT3B, DNMT3L, DNPEP, DNPH1, DNTT, DNTTIP1, DNTTIP2, DOC2A, DOCK1,
DOCK10, DOCK11, DOCK2, DOCK3, DOCK4, DOCK5, DOCK6, DOCK7, DOCK8, DOCK9, DOHH, DOK1, DOK2, DOK3, DOK4, DOK5, DOK7, DOLK, DOLPP1, DONSON, DOP1A, DOP1B, DOT1L, DPAGT1, DPCD,
DPEP1, DPEP2, DPEP3, DPF1, DPF2, DPF3, DPH1, DPH2, DPH3, DPH5, DPH6, DPH7, DPM1, DPM2, DPP10, DPP3, DPP4, DPP6, DPP7, DPP8, DPP9, DPPA2, DPPA3, DPPA4, DPT,
DPY19L1, DPY19L2, DPY19L3, DPY19L4, DPY30, DPYD, DPYS, DPYSL2, DPYSL3, DPYSL4, DPYSL5, DQX1, DR1, DRAM1, DRAM2, DRAP1, DRAXIN, DRC1, DRC11, DRC3, DRC4, DRC7, DRC8, DRC9, DRD1,
DRD2, DRD3, DRD4, DRD5, DRG1, DRG2, DROSHA, DRP2, DSC1, DSC2, DSC3, DSCAM, DSCAML1, DSCC1, DSE, DSEL, DSG1, DSG2, DSG3, DSG4, DSN1, DSP, DSPP, DST, DSTN,
DSTYK, DTD1, DTD2, DTHD1, DTL, DTNA, DTNB, DTNBP1, DTWD2, DTX1, DTX2, DTX3, DTX3L, DTX4, DTYMK, DUOX1, DUOX2, DUOXA1, DUOXA2, DUS1L, DUS2, DUS3L, DUS4L, DUSP1, DUSP10,
DUSP11, DUSP12, DUSP13B, DUSP14, DUSP15, DUSP16, DUSP18, DUSP19, DUSP21, DUSP22, DUSP23, DUSP26, DUSP28, DUSP3, DUSP4, DUSP5, DUSP6, DUSP7, DUSP8, DUSP9, DUT, DVL1, DVL2, DVL3, DYM,
DYNAP, DYNC1H1, DYNC1I1, DYNC1I2, DYNC1LI1, DYNC1LI2, DYNC2H1, DYNC2I1, DYNC2I2, DYNC2LI1, DYNLL1, DYNLL2, DYNLRB1, DYNLRB2, DYNLT1, DYNLT3, DYNLT4, DYRK1A, DYRK1B, DYRK2, DYRK4, DYSF, DZANK1, DZIP1, DZIP1L,
DZIP3, E2F1, E2F2, E2F3, E2F4, E2F5, E2F6, E2F7, E2F8, E4F1, E5RGE8_HUMAN, E5RJD5_HUMAN, E7EPS1_HUMAN, E7EQL1_HUMAN, E7EVK2_HUMAN, E9PJC4_HUMAN, E9PME4_HUMAN, E9PME8_HUMAN, E9PPC7_HUMAN, EAF1, EAF2, EAPP, EARS2, EBAG9, EBF1,
EBF2, EBF4, EBI3, EBNA1BP2, EBP, EBPL, ECD, ECE1, ECE2, ECEL1, ECH1, ECHDC1, ECHDC2, ECHDC3, ECHS1, ECI1, ECI2, ECM1, ECM2, ECPAS, ECRG4, ECSCR, ECSIT, ECT2, ECT2L,
EDA, EDA2R, EDAR, EDARADD, EDC3, EDC4, EDDM3A, EDDM3B, EDEM1, EDEM2, EDEM3, EDF1, EDIL3, EDN1, EDN2, EDN3, EDNRA, EDNRB, EDRF1, EEA1, EED, EEF1A1, EEF1A2, EEF1AKMT1, EEF1AKMT2
